microRNA set: C21-steroid hormone metabolic process (GO:0008207)
Species: Homo sapiens
Database: miEAA, GO Annotations indirect mature

microRNAs (33):
hsa-miR-500a-5p, hsa-miR-335-5p, hsa-miR-6749-3p, hsa-miR-1304-3p, hsa-miR-335-3p, hsa-miR-1277-5p, hsa-miR-1298-5p, hsa-miR-196b-5p, hsa-miR-26b-5p, hsa-miR-34a-5p, hsa-miR-6758-3p, hsa-miR-124-3p, hsa-miR-92a-3p, hsa-miR-651-3p, hsa-miR-3658, hsa-miR-5193, hsa-miR-670-3p, hsa-miR-660-3p, hsa-miR-4268, hsa-miR-1307-3p, hsa-miR-501-5p, hsa-miR-4729, hsa-miR-4638-5p, hsa-miR-6890-3p, hsa-miR-877-3p,
hsa-miR-5696, hsa-miR-6741-3p, hsa-miR-4284, hsa-miR-1-3p, hsa-miR-320a-3p, hsa-miR-1247-3p, hsa-miR-2276-3p, hsa-miR-492
